response to corticosteroid
Gallus gallus, Gene Ontology annotations

Any process that results in a change in state or activity of a cell or an organism (in terms of movement, secretion, enzyme production, gene expression, etc.) as a result of a corticosteroid hormone stimulus. A corticosteroid is a steroid hormone that is produced in the adrenal cortex. Corticosteroids are involved in a wide range of physiologic systems such as stress response, immune response and regulation of inflammation, carbohydrate metabolism, protein catabolism, blood electrolyte levels, and behavior. They include glucocorticoids and mineralocorticoids.

Identifier: GO:0031960
Synonyms: response to corticosteroid stimulus
Parent terms: is a response to steroid hormone
Child terms with annotated genes: response to glucocorticoid (26); response to mineralocorticoid (9); cellular response to corticosteroid stimulus (14)
Aspect: biological process
Evidence codes: IEA electronic annotation

Genes annotated directly (1):
- SOX30 (SRY-box 30): involved in, IEA

Further genes annotated to more specific terms (29):
- FAM107A (family with sequence similarity 107 member A)
- ANXA1 (annexin A1)
- TFAP4 (transcription factor AP-4)
- NR3C1 (nuclear receptor subfamily 3 group C member 1)
- A0A8V0ZGA5
- EXFABP (extracellular fatty acid-binding protein)
- REST (RE1 silencing transcription factor)
- OVALX (ovalbumin-related protein X (SERPINB14C))
- PCK1 (phosphoenolpyruvate carboxykinase 1)
- SLIT3 (slit guidance ligand 3)
- GOT1 (glutamic-oxaloacetic transaminase 1)
- SPINK5 (serine peptidase inhibitor, Kazal type 5)
- PCK2 (phosphoenolpyruvate carboxykinase 2, mitochondrial)
- SLC2A1 (solute carrier family 2 member 1)
- IL10 (interleukin 10)
- HNRNPU (heterogeneous nuclear ribonucleoprotein U)
- SLIT2 (slit guidance ligand 2)
- OVAL (ovalbumin (SERPINB14))
- AQP1 (aquaporin 1)
- SLC12A3 (solute carrier family 12 member 3)
- KLF9 (Kruppel like factor 9)
- CALCR (calcitonin receptor)
- GHRHR (growth hormone releasing hormone receptor)
- NEUROD1 (neuronal differentiation 1)
- STK39 (serine/threonine kinase 39)
- WNK4 (WNK lysine deficient protein kinase 4)
- SSTR5 (somatostatin receptor 5)
- ZFP36L2 (ZFP36 like 2 zinc finger CCCH-type)
- BPIFB2 (BPI fold containing family B member 2)
